Organism: Drosophila melanogaster
Source: Gene Ontology annotations
Aspect: biological process
Evidence codes: IDA direct assay; IMP mutant phenotype

Genes annotated directly (11):
- ru (roughoid): involved in, IMP PMID:20523889
- Egfr (Epidermal growth factor receptor): involved in, IMP PMID:20523889
- cora (coracle): involved in, IMP PMID:19000835
- mid (midline): involved in, IDA PMID:19074289
- loco (locomotion defects): involved in, IMP PMID:19000835
- Nrx-IV (Neurexin IV): involved in, IMP PMID:19000835
- sinu (sinuous): involved in, IMP PMID:19000835
- spi (spitz): involved in, IMP PMID:20523889
- wry (weary): involved in, IMP PMID:20203305
- Ggamma1 (G protein gamma subunit 1): involved in, IMP PMID:19000835
- H15 (H15): involved in, IDA PMID:19074289

Further genes annotated to more specific terms (6):
- wupA (wings up A)
- Scgdelta (Sarcoglycan delta)
- pnr (pannier)
- KCNQ (KCNQ potassium channel)
- RyR (Ryanodine receptor)
- SERCA (Sarco/endoplasmic reticulum Ca(2+)-ATPase)

GO term: heart process
A circulatory system process carried out by the heart. The heart is a hollow, muscular organ, which, by contracting rhythmically, keeps up the circulation of the blood. The heart is a hollow, muscular organ, which, by contracting rhythmically, keeps up the circulation of the blood.
Identifier: GO:0003015
Parent terms: is a circulatory system process
Child terms with annotated genes: heart contraction (6)
